Organism: Homo sapiens
Source: Harmonizome dataset GO Biological Process Annotations 2015
Set type: biological process

Genes (15):
- EPX (eosinophil peroxidase)
- FOXP3 (forkhead box P3)
- GATA3 (GATA binding protein 3)
- IFNA2 (interferon alpha 2)
- IFNL1 (interferon lambda 1)
- IL33 (interleukin 33)
- IL33R (interleukin 33 receptor)
- IL5RA (interleukin 5 receptor subunit alpha)
- IL9 (interleukin 9)
- LEF1 (lymphoid enhancer binding factor 1)
- PDE4D (phosphodiesterase 4D)
- PRKCZ (protein kinase C zeta)
- RARA (retinoic acid receptor alpha)
- SCGB1A1 (secretoglobin family 1A member 1)
- TNFRSF21 (TNF receptor superfamily member 21)

Gene set: regulation of interleukin-5 production
Any process that modulates the frequency, rate, or extent of interleukin-5 production. (Gene Ontology, GO_0032674)
Link: http://amigo.geneontology.org/amigo/term/GO:0032674
